AKNA (AT-hook transcription factor)
Homo sapiens, ChEA3 tissue library, brain

Content: genes co-expressed with the factor in samples of this tissue

Co-expressed genes (300):
RP11-493E3.2, ATF5, PCK2, KLRD1, TRIB3, RPS20P32, RPSAP10, ZBTB8B, C2orf81, CTCFL, PDE6A, OLA1P3, ANKLE1, USHBP1, HELB, SHMT2, NIBAN3, BIRC7, NUGGC, WWP1P1, HERPUD1, LAMP3, ASNS, KCNK6, ZFP42,
GGT6, TNFRSF9, TOGARAM2, SERPINA10, C4BPB, WTIP, IZUMO2, MCOLN3, BSND, GLB1L3, TMEM154, TCAF2, ADGRE2, SLC19A3, ADGRF1, CEBPB, MEFV, LINC02898, SACK1F, ANKUB1, SPN, SLFN12L, RNF125, KLF8, PPP1R12BP2,
PCDHB9, RP11-307A17.2, ZNF969P, SLC7A11, HSD17B2, KCNA7, NECTIN4, ATP6V0A2, CCDC150, CATSPERB, LRRC74B, RP11-462B18.1, LDHC, KCNE4, ATP10B, OTUD6A, IKZF3, RP11-10O17.1, PSAT1, GADL1, GALR1, ZC3H11D, AMD1P4, PABPC1P11, PLIN5,
HNRNPA1P54, PTGR2, WDR87, RREB1, POTEC, H6PD, TPRXL, ALPK1, GSDMA, CFAP69, CLN5, CATIP, CCDC125, TRIM73, CPN2, MR1, RP5-1000K24.2, UGT1A1, PPP5D1P, SLC3A2, NLRP2, MYOM3, EP300, REXO1L1P, SCART1,
EFHC1, TRIM56, GOLGA2P5, SLC5A1, ZNF793, PLA2G2D, PCDHA4, RP11-749H20.3, INHBE, TCF23, PNPLA5, WDR62, LAT2, ARHGAP15, TMEM105, C6orf132, SCIN, C1QTNF6, CCDC38, PROSER3, POMT2, CDC20B, MX2, TMEM182, KYNU,
IDO2, F2RL3, FYB2, XDH, SIGLEC10, PARP15, TMPRSS4, AICDA, SULT2A1, TMC2, NCMAP, ARHGAP28, ZNF556, RP5-875H3.2, GSG1, CHRNB1, IYD, SHISAL2A, MZB1, PPP1R3B, C2CD3, RP11-467J12.4, BCL2L14, ALG11, LY9,
EXOC3L2, ARL2BPP6, MOCOS, SLAMF7, RP11-177B4.1, OR4V1P, SLC22A25, GCSAML, WDR90, TARS1, ATP6V0D2, NANOG, PRRG4, ADM2, AC006538.4, PCBD2, C1orf167, GTF2IP7, CCDC40, ZNF286B, GARS1, IL21R, TRIM72, AL138479.3, RAD51D,
APOL6, SLC4A5, RP3-449O17.1, CA5A, ZNF548, MLANA, LAT, RHOH, RP11-15G8.1, SLC52A1, KIR3DX1, SAMD5, DYNAP, CRISPLD2, CHST12, DNAH2, CEP95, ADH4, RHEX, LINC02210, TLCD2, RP11-515E23.1, CATSPERG, P2RX4, GYG2P1,
STAG3L2, SLC51A, CCDC169, ZSCAN25, PTGIR, ZNF471, VWA5B1, FCRL5, TNNI1, DOCK8, TEP1, ACSM2B, EPHA1, CIROZ, SLC14A2, KLHL33, DAPK2, FCF1, HMCN2, FAM227A, FFAR2, SPTLC3, TEX9, CCR4, CTD-2521M24.4,
CELA2A, IAH1, RP11-820K3.3, COX18, RP11-621H8.2, AKAP13, TRA2A, EFCAB3, CFLAR, RP11-203I2.2, INPP5B, MCOLN2, C16orf54, FER1L5, TES, RPL37P15, PROM2, RAB11FIP1, ANKRD30BP2, ACSM2A, LAX1, ZNF493, RP11-402K9.1, TRIM38, ITK,
CCL16, PLEKHM1P1, CCDC122, HCAR1, NIBAN1, ACAP1, HK2, ZNF506, TTC34, TNFSF15, CASP10, ACOT11, EYS, MTHFD2, ASB3, XAF1, RP1-76C18.1, TSPAN10, TRAPPC3L, FMO5, CD84, KIAA1549, MTO1, RP11-229P13.2, PEAK3,
ZNF774, VAV1, RP11-294O2.1, GSTCD, CASP14, HDGFL1, PGPEP1, NPFFR1, RDH16, NFATC4, LST1, AL365202.1, ABC7-42418200C9.1, MED17, LDHAL6CP, CPM, CD300LG, AP1S3, TP53, KCTD18, CLN3, BEND2, SH2D3A, POU5F1B, RP1-296G17.3
